Organism: Gallus gallus
Source: Gene Ontology annotations
Aspect: molecular function
Evidence codes: IEA electronic annotation

Genes annotated directly (1):
- OPRM1: enables, IEA

GO term: beta-endorphin receptor activity
Combining with beta-endorphin, and transmitting the signal across the membrane by activating an associated G-protein. Beta-endorphin is a peptide, 31 amino acids long, resulting from processing of the precursor proopiomelanocortin (POMC).
Identifier: GO:0004979
Parent terms: is a melanocortin receptor activity; is a G protein-coupled opioid receptor activity; is a neuropeptide receptor activity
